Gene list: SPRR4
Species: Homo sapiens
Database: Harmonizome dataset Pathway Commons Protein-Protein Interactions
Description: small proline-rich protein 4.  (NCBI Entrez Gene Database, 163778)
Link: http://www.ncbi.nlm.nih.gov/gene/163778
Set type: interacting protein
Association: protein-protein associations from low-throughput or high-throughput protein-protein interaction data
Measurement: association by data aggregation

Genes (92):
- AMMECR1L (AMMECR1 like)
- ANAPC15 (anaphase promoting complex subunit 15)
- APP (amyloid beta precursor protein)
- ASXL1 (ASXL transcriptional regulator 1)
- AURKA (aurora kinase A)
- C1orf35 (chromosome 1 open reading frame 35)
- C8orf33 (chromosome 8 open reading frame 33)
- CALU (calumenin)
- CCDC28A (coiled-coil domain containing 28A)
- CCNB3 (cyclin B3)
- CCNG1 (cyclin G1)
- CLIP4 (CAP-Gly domain containing linker protein family member 4)
- CNOT8 (CCR4-NOT transcription complex subunit 8)
- CSNK2A2 (casein kinase 2 alpha 2)
- CTTN (cortactin)
- CYREN (cell cycle regulator of NHEJ)
- DDX55 (DEAD-box helicase 55)
- DENND6B (DENN domain containing 6B)
- DEXI (Dexi homolog)
- DNAJC8 (DnaJ heat shock protein family (Hsp40) member C8)
- DRAP1 (DR1 associated protein 1)
- DUX3 (double homeobox 3)
- DYNC1I1 (dynein cytoplasmic 1 intermediate chain 1)
- EBAG9 (estrogen receptor binding site associated antigen 9)
- EHHADH (enoyl-CoA hydratase and 3-hydroxyacyl CoA dehydrogenase)
- EIF1AY (eukaryotic translation initiation factor 1A Y-linked)
- ELOF1 (elongation factor 1)
- EPB41L4A (erythrocyte membrane protein band 4.1 like 4A)
- FGF12 (fibroblast growth factor 12)
- FOS (Fos proto-oncogene, AP-1 transcription factor subunit)
- GARIN6 (golgi associated RAB2 interactor family member 6)
- GCC1 (GRIP and coiled-coil domain containing 1)
- GLIPR2 (GLI pathogenesis related 2)
- HMGB2 (high mobility group box 2)
- HMGN3 (high mobility group nucleosomal binding domain 3)
- HRAS (HRas proto-oncogene, GTPase)
- HYCC2 (hyccin PI4KA lipid kinase complex subunit 2)
- IFRD2 (interferon related developmental regulator 2)
- INTS3 (integrator complex subunit 3)
- IPPK (inositol-pentakisphosphate 2-kinase)
- KANSL2 (KAT8 regulatory NSL complex subunit 2)
- KDM4D (lysine demethylase 4D)
- KLF3 (KLF transcription factor 3)
- MAP2 (microtubule associated protein 2)
- MAPKAPK3 (MAPK activated protein kinase 3)
- MAPKAPK5 (MAPK activated protein kinase 5)
- MSL3 (MSL complex subunit 3)
- NCBP3 (nuclear cap binding subunit 3)
- NOC2L (NOC2 like nucleolar associated transcriptional repressor)
- NOL7 (nucleolar protein 7)
- NOP16 (NOP16 nucleolar protein)
- NOPCHAP1 (NOP protein chaperone 1)
- NR4A1 (nuclear receptor subfamily 4 group A member 1)
- OTUD6B (OTU deubiquitinase 6B)
- PCLO (piccolo presynaptic cytomatrix protein)
- PDAP1 (PDGFA associated protein 1)
- PIN4 (peptidylprolyl cis/trans isomerase, NIMA-interacting 4)
- POLB (DNA polymerase beta)
- PPARG (peroxisome proliferator activated receptor gamma)
- PPP2R3B (protein phosphatase 2 regulatory subunit B''beta)
- PRR15 (proline rich 15)
- PSMD4 (proteasome 26S subunit ubiquitin receptor, non-ATPase 4)
- RABEPK (Rab9 effector protein with kelch motifs)
- RAD51AP1 (RAD51 associated protein 1)
- RPL22 (ribosomal protein L22)
- RPL23A (ribosomal protein L23a)
- RPL29 (ribosomal protein L29)
- RPL30 (ribosomal protein L30)
- RPL39L (ribosomal protein L39 like)
- RPS28 (ribosomal protein S28)
- SART3 (spliceosome associated factor 3, U4/U6 recycling protein)
- SERTAD1 (SERTA domain containing 1)
- SLAIN2 (SLAIN family member 2)
- SPACA9 (sperm acrosome associated 9)
- SPANXN4 (SPANX family member N4)
- SPC24 (SPC24 component of NDC80 kinetochore complex)
- SRP19 (signal recognition particle 19)
- SRSF5 (serine and arginine rich splicing factor 5)
- SRSF9 (serine and arginine rich splicing factor 9)
- SUPT16H (SPT16 homolog, facilitates chromatin remodeling subunit)
- TBC1D22B (TBC1 domain family member 22B)
- TERF1 (telomeric repeat binding factor 1)
- TMA7 (translation machinery associated 7 homolog)
- TMEM252 (transmembrane protein 252)
- TRIM44 (TRIM family member 44)
- TTLL7 (tubulin tyrosine ligase like 7)
- UBD (ubiquitin like modifier D)
- UBE2S (ubiquitin conjugating enzyme E2 S)
- VCY (variable charge Y-linked)
- VRK1 (VRK serine/threonine kinase 1)
- WDR5 (WD repeat domain 5)
- ZNF239 (zinc finger protein 239)
